Therapeutic Target Database, successful target

Drugs by highest clinical status
Approved: Interferon Alfa-2a, Recombinant (binder); Palifermin (binder); Pemigatinib (inhibitor)
Phase 3: Trafermin (activator); E-3810 (inhibitor)
Phase 2: LY2874455 (modulator); Debio 1347 (inhibitor)
Phase 1/2: AEE-788 (inhibitor); MK-2461 (inhibitor)
Phase 1: BAY1179470 (antagonist); Alofanib; RLY-4008
Terminated: PD-0183812 (inhibitor)
Investigative: Anti-FGFR2 humanized mab; Platelet factor 4 (PF-4) (inhibitor); PK 11195 (binder); ACTB-1003 (inhibitor); TG-100435 (inhibitor); Ro-4396686 (inhibitor)

Function: Required for normal embryonic patterning, trophoblast function, limb bud development, lung morphogenesis, osteogenesis and skin development. Plays an essential role in the regulation of osteoblast differentiation, proliferation and apoptosis, and is required for normal skeleton development. Promotes cell proliferation in keratinocytes and immature osteoblasts, but promotes apoptosis in differentiated osteoblasts. Phosphorylates PLCG1, FRS2 and PAK4. Ligand binding leads to the activation of several signaling cascades. Activation of PLCG1 leads to the production of the cellular signaling molecules diacylglycerol and inositol 1,4,5-trisphosphate. Phosphorylation of FRS2 triggers recruitment of GRB2, GAB1, PIK3R1 and SOS1, and mediates activation of RAS, MAPK1/ERK2, MAPK3/ERK1 and the MAP kinase signaling pathway, as well as of the AKT1 signaling pathway. FGFR2 signaling is down-regulated by ubiquitination, internalization and degradation. Mutations that lead to constitutive kinase activation or impair normal FGFR2 maturation, internalization and degradation lead to aberrant signaling. Over-expressed FGFR2 promotes activation of STAT1. Tyrosine-protein kinase that acts as cell-surface receptor for fibroblast growth factors and plays an essential role in the regulation of cell proliferation, differentiation, migration and apoptosis, and in the regulation of embryonic development.
EC number: EC 2.7.10.1
Class: Kinase
Synonyms: Keratinocyte growth factor receptor 2; Keratinocyte growth factor receptor; KSAM; KGFR; K-sam; FGFR-2; FGF-2 receptor; CD332; BEK
Gene: FGFR2
Target: Fibroblast growth factor receptor 2 (FGFR2)
